TNFSF18 (Homo sapiens): relations recorded in curated interaction databases

TNFSF18 interacts with ABCB10 (BioGRID) [PMID 33961781]; ADGRE5 (BioGRID) [PMID 33961781]; ATF2 (BIND) [PMID 15546613]; B4GALT7 (BioGRID) [PMID 33961781]; C3orf52 (BioGRID) [PMID 33961781]; CERS2 (BioGRID) [PMID 33961781]; CERS6 (BioGRID) [PMID 33961781]; CRX (IntAct) [PMID 33179750]; CSGALNACT2 (BioGRID) [PMID 33961781]; CUX1 (BioGRID) [PMID 33961781]; CXCR4 (BioGRID) [PMID 33961781]; E2F1 (BIND) [PMID 11799066, 11799067, 15706352, 15731768]; E2F2 (BIND) [PMID 15706352]; E2F3 (BIND) [PMID 15706352]; E2F4 (BIND) [PMID 11799066, 11799067, 15525513, 15706352, 15782160, 15861133]; EGR2 (BIND) [PMID 11909874]; EGR3 (BIND) [PMID 11909874]; EXOC3L2 (IntAct/BioGRID) [PMID 32296183]; FAM171A2 (BioGRID) [PMID 33961781]; FOXM1 (BIND) [PMID 15654331]; FUT8 (BioGRID) [PMID 33961781]; GOLGA5 (BioGRID) [PMID 33961781]; GPRC5C (BioGRID) [PMID 33961781]; IL27RA (BioGRID) [PMID 33961781]; ITFG1 (BioGRID) [PMID 33961781].
TNFSF18 interacts with ITM2B (BioGRID) [PMID 33961781]; JARID2 (BIND) [PMID 15542826]; JPH1 (BioGRID) [PMID 33961781]; JUN (BIND) [PMID 15546613]; KDM5A (BIND) [PMID 15949438]; KDSR (BioGRID) [PMID 33961781]; LETMD1 (BioGRID) [PMID 33961781]; LPAR1 (BioGRID) [PMID 33961781]; LPCAT3 (BioGRID) [PMID 33961781]; LRFN1 (BioGRID) [PMID 33961781]; LRFN3 (BioGRID) [PMID 33961781]; MAFG (IntAct) [PMID 33179750]; MAN1A2 (BioGRID) [PMID 33961781]; MAN2A2 (BioGRID) [PMID 33961781]; MBD1 (BIND) [PMID 14633992]; MECP2 (BIND) [PMID 14633992]; MED6 (BIND) [PMID 15808511]; MGAT1 (BioGRID) [PMID 33961781]; NAT14 (BioGRID) [PMID 33961781]; NFIA (IntAct) [PMID 33179750]; NFIB (IntAct) [PMID 33179750]; NFIC (IntAct) [PMID 33179750]; NFIX (IntAct) [PMID 33179750]; NLGN1 (BioGRID) [PMID 33961781]; NLGN2 (BioGRID) [PMID 33961781].
TNFSF18 interacts with NRM (BioGRID) [PMID 33961781]; NTSR1 (BioGRID) [PMID 33961781]; PARP1 (BIND) [PMID 15808511]; PEX13 (BioGRID) [PMID 33961781]; PODXL2 (BioGRID) [PMID 33961781]; POLR2A (BIND) [PMID 15899964]; POMGNT1 (BioGRID) [PMID 33961781]; PTPN1 (BioGRID) [PMID 33961781]; PTPN2 (BioGRID) [PMID 33961781]; RB1 (BIND) [PMID 15949438]; RBL2 (BIND) [PMID 15525513, 15861133]; RETREG3 (BioGRID) [PMID 33961781]; RHOBTB1 (BIND) [PMID 15949438]; RNF185 (BioGRID) [PMID 33961781]; RTN2 (BioGRID) [PMID 33961781]; S1PR2 (BioGRID) [PMID 33961781]; SCAP (BioGRID) [PMID 33961781]; SCARB1 (BioGRID) [PMID 33961781]; SLC19A2 (BioGRID) [PMID 33961781]; SLC47A1 (BioGRID) [PMID 33961781]; SMARCA4 (BIND) [PMID 15780937]; SQSTM1 (BioGRID) [PMID 33961781]; SUN1 (BioGRID) [PMID 33961781]; SUN2 (BioGRID) [PMID 33961781]; SYNE1 (BioGRID) [PMID 33961781].
TNFSF18 interacts with SYNE2 (BioGRID) [PMID 33961781]; TAF1 (BIND) [PMID 15899964, 15988478]; THRA (BIND) [PMID 15808511]; TLCD4 (BioGRID) [PMID 33961781]; TMEM120A (BioGRID) [PMID 33961781]; TMEM120B (BioGRID) [PMID 33961781]; TMEM126A (BioGRID) [PMID 33961781]; TMEM160 (BioGRID) [PMID 33961781]; TMEM259 (BioGRID) [PMID 33961781]; TMEM30A (BioGRID) [PMID 33961781]; TMEM59L (BioGRID) [PMID 33961781]; TMEM68 (BioGRID) [PMID 33961781]; TMEM70 (BioGRID) [PMID 33961781]; TMPPE (BioGRID) [PMID 33961781]; TNFRSF18 (IntAct/DIP/HPRD) [PMID 10037686, 10074428, 18040044, 18378892]; TNFSF9 (BioGRID) [PMID 33961781]; TSPAN3 (BioGRID) [PMID 33961781]; VANGL2 (BioGRID) [PMID 33961781]; VMA21 (BioGRID) [PMID 33961781]; XYLT2 (BioGRID) [PMID 33961781]; YIF1B (BioGRID) [PMID 33961781]; ZBTB33 (BIND) [PMID 15543138]; ZFYVE27 (BioGRID) [PMID 33961781].